Organism: Homo sapiens
Source: Enrichr library UK Biobank GWAS v1
Set type: genes mapped to variants associated with a trait
Resource: https://www.ukbiobank.ac.uk/tag/gwas/

Genes (116):
- ACVR2A (activin A receptor type 2A)
- AFAP1 (actin filament associated protein 1)
- AIF1 (allograft inflammatory factor 1)
- ANAPC4 (anaphase promoting complex subunit 4)
- ARB2A (ARB2 cotranscriptional regulator A)
- ARIH2 (ariadne RBR E3 ubiquitin protein ligase 2)
- BCL11A (BCL11 transcription factor A)
- BSN (bassoon presynaptic cytomatrix protein)
- BTBD3 (BTB domain containing 3)
- C3orf18 (chromosome 3 open reading frame 18)
- CA10 (carbonic anhydrase 10 (inactive))
- CADM1 (cell adhesion molecule 1)
- CADM2 (cell adhesion molecule 2)
- CCDC14 (coiled-coil domain containing 14)
- CDH11 (cadherin 11)
- CELF4 (CUGBP Elav-like family member 4)
- CHRNE (cholinergic receptor nicotinic epsilon subunit)
- CHST10 (carbohydrate sulfotransferase 10)
- CRB2 (crumbs cell polarity complex component 2)
- CRYZL1 (crystallin zeta like 1)
- CTBP2 (C-terminal binding protein 2)
- CYB561D1 (cytochrome b561 family member D1)
- DENND4B (DENN domain containing 4B)
- DMRTA1 (DMRT like family A1)
- DNAJC1 (DnaJ heat shock protein family (Hsp40) member C1)
- DOCK3 (dedicator of cytokinesis 3)
- DPYD (dihydropyrimidine dehydrogenase)
- EFNA5 (ephrin A5)
- ELAVL2 (ELAV like RNA binding protein 2)
- EMILIN3 (elastin microfibril interfacer 3)
- ERCC8 (ERCC excision repair 8, CSA ubiquitin ligase complex subunit)
- FANCL (FA complementation group L)
- FHIP1A (FHF complex subunit HOOK interacting protein 1A)
- FKBP1B (FKBP prolyl isomerase 1B)
- FOXA2 (forkhead box A2)
- FOXP1 (forkhead box P1)
- FUBP1 (far upstream element binding protein 1)
- GADD45G (growth arrest and DNA damage inducible gamma)
- GALNTL6 (polypeptide N-acetylgalactosaminyltransferase like 6)
- GATAD2A (GATA zinc finger domain containing 2A)
- GATAD2B (GATA zinc finger domain containing 2B)
- GLCCI1 (glucocorticoid induced 1)
- GNAT1 (G protein subunit alpha transducin 1)
- GRIA1 (glutamate ionotropic receptor AMPA type subunit 1)
- GRM8 (glutamate metabotropic receptor 8)
- H2AC6 (H2A clustered histone 6)
- H2BC11 (H2B clustered histone 11)
- HTR1A (5-hydroxytryptamine receptor 1A)
- HTR4 (5-hydroxytryptamine receptor 4)
- ILF3 (interleukin enhancer binding factor 3)
- IP6K2 (inositol hexakisphosphate kinase 2)
- JPH2 (junctophilin 2)
- KHDRBS2 (KH RNA binding domain containing, signal transduction associated 2)
- LCORL (ligand dependent nuclear receptor corepressor like)
- LONRF2 (LON peptidase N-terminal domain and ring finger 2)
- MAP2K3 (mitogen-activated protein kinase kinase 3)
- MAPKAPK3 (MAPK activated protein kinase 3)
- MEF2C (myocyte enhancer factor 2C)
- MMS22L (MMS22 like, DNA repair protein)
- MPHOSPH9 (M-phase phosphoprotein 9)
- MST1R (macrophage stimulating 1 receptor)
- MTMR2 (myotubularin related protein 2)
- NEO1 (neogenin 1)
- NFIA (nuclear factor I A)
- NOL4 (nucleolar protein 4)
- NPC1 (NPC intracellular cholesterol transporter 1)
- NSUN3 (NOP2/Sun RNA methyltransferase 3)
- OLFM4 (olfactomedin 4)
- P2RX2 (purinergic receptor P2X 2)
- PACS1 (phosphofurin acidic cluster sorting protein 1)
- PCCA (propionyl-CoA carboxylase subunit alpha)
- PCDH17 (protocadherin 17)
- PDE1C (phosphodiesterase 1C)
- PDE4D (phosphodiesterase 4D)
- PIK3R2 (phosphoinositide-3-kinase regulatory subunit 2)
- PLXNB1 (plexin B1)
- PMFBP1 (polyamine modulated factor 1 binding protein 1)
- PPP2R2D (protein phosphatase 2 regulatory subunit Bdelta)
- PRKAR2A (protein kinase cAMP-dependent type II regulatory subunit alpha)
- PSMG1 (proteasome assembly chaperone 1)
- PURG (purine rich element binding protein G)
- RAB5B (RAB5B, member RAS oncogene family)
- RASGEF1B (RasGEF domain family member 1B)
- RBL2 (RB transcriptional corepressor like 2)
- RGS12 (regulator of G protein signaling 12)
- RHOA (ras homolog family member A)
- RIT2 (Ras like without CAAX 2)
- RMC1 (regulator of MON1-CCZ1)
- RORA (RAR related orphan receptor A)
- RXRA (retinoid X receptor alpha)
- SIL1 (SIL1 nucleotide exchange factor)
- SLC39A8 (solute carrier family 39 member 8)
- SMARCA2 (SWI/SNF related BAF chromatin remodeling complex subunit ATPase 2)
- SOX5 (SRY-box transcription factor 5)
- SRSF6 (serine and arginine rich splicing factor 6)
- ST6GAL2 (ST6 beta-galactoside alpha-2,6-sialyltransferase 2)
- STRADA (STE20 related adaptor alpha)
- STX1B (syntaxin 1B)
- TANK (TRAF family member associated NFKB activator)
- TCF4 (transcription factor 4)
- TENM3 (teneurin transmembrane protein 3)
- TEX26 (testis expressed 26)
- TLR4 (toll like receptor 4)
- TMEFF2 (transmembrane protein with EGF like and two follistatin like domains 2)
- TMEM182 (transmembrane protein 182)
- TSNARE1 (t-SNARE domain containing 1)
- TTLL11 (tubulin tyrosine ligase like 11)
- TTLL7 (tubulin tyrosine ligase like 7)
- UBE3D (ubiquitin protein ligase E3D)
- VWC2L (von Willebrand factor C domain containing 2 like)
- WDR64 (WD repeat domain 64)
- XKR6 (XK related 6)
- ZBTB46 (zinc finger and BTB domain containing 46)
- ZEB2 (zinc finger E-box binding homeobox 2)
- ZNF608 (zinc finger protein 608)
- ZNF804A (zinc finger protein 804A)

Gene list: Time spent watching television 1070
